Global developmental delay (part 5 of 7)
Homo sapiens, Human Phenotype Ontology gene annotations

A delay in the achievement of motor or mental milestones in the domains of development of a child, including motor skills, speech and language, cognitive skills, and social and emotional skills. This term should only be used to describe children younger than five years of age.

Identifier: HP:0001263
Synonyms: Delayed cognitive development; Delayed development; Delayed developmental milestones; Delayed intellectual development; Delayed milestones; Delayed psychomotor development
Parent terms: is a Neurodevelopmental delay
Child terms with annotated genes: Mild global developmental delay (113); Moderate global developmental delay (42); Severe global developmental delay (271); Profound global developmental delay (83)

Genes with this phenotype in their diseases, continued:
- NSUN2: intellectual developmental disorder, autosomal recessive 5 (OMIM:611091, 11/11)
- NSUN3: combined oxidative phosphorylation deficiency 48 (OMIM:619012, 2/2)
- NSUN6 (NOP2/Sun RNA methyltransferase 6): intellectual developmental disorder, autosomal recessive 82 (OMIM:620779, 2/2)
- NT5C2: Autosomal recessive spastic paraplegia type 45 (ORPHA:320396, frequent); hereditary spastic paraplegia 45 (OMIM:613162, 2/2)
- NTNG2: neurodevelopmental disorder with behavioral abnormalities, absent speech, and hypotonia (OMIM:618718, 16/16)
- NTRK1: hereditary sensory and autonomic neuropathy type 4 (OMIM:256800)
- NTRK2: developmental and epileptic encephalopathy, 58 (OMIM:617830, 4/4); Non-specific early-onset epileptic encephalopathy (ORPHA:442835, frequent)
- NUBPL: mitochondrial complex I deficiency, nuclear type 21 (OMIM:618242, 1/1); Isolated complex I deficiency (ORPHA:2609, very frequent)
- NUDT2: intellectual developmental disorder with or without peripheral neuropathy (OMIM:619844, 7/7)
- NUP107: Galloway-Mowat syndrome 7 (OMIM:618348); Galloway-Mowat syndrome (ORPHA:2065, very frequent); nephrotic syndrome, type 11 (OMIM:616730)
- NUP133: Galloway-Mowat syndrome 8 (OMIM:618349, 4/4); Galloway-Mowat syndrome (ORPHA:2065, very frequent)
- NUP214: encephalopathy, acute, infection-induced, susceptibility to, 9 (OMIM:618426, 3/3)
- NUP37: Autosomal recessive primary microcephaly (ORPHA:2512, very frequent)
- NUS1: congenital disorder of glycosylation, type Iaa (OMIM:617082, 2/2); intellectual developmental disorder, autosomal dominant 55, with seizures (OMIM:617831, 2/3); Non-specific early-onset epileptic encephalopathy (ORPHA:442835, frequent)
- NXN: robinow syndrome, autosomal recessive 2 (OMIM:618529, 1/3)
- OCA2: Prader-Willi syndrome due to paternal deletion of 15q11q13 type 2 (ORPHA:177904, occasional); Prader-Willi syndrome due to paternal deletion of 15q11q13 type 1 (ORPHA:177901, frequent); Angelman syndrome due to maternal 15q11q13 deletion (ORPHA:98794, very frequent); 1 more
- OCLN: pseudo-TORCH syndrome 1 (OMIM:251290, 5/5)
- OCRL: oculocerebrorenal syndrome (OMIM:309000)
- ODC1: neurodevelopmental disorder with alopecia and brain abnormalities (OMIM:619075, 4/4); Global developmental delay-alopecia-macrocephaly-facial dysmorphism-structural brain anomalies syndrome (ORPHA:544488, frequent)
- OFD1: Orofaciodigital syndrome type 6 (ORPHA:2754, frequent); Joubert syndrome 10 (OMIM:300804); Isolated Joubert syndrome (ORPHA:475, very frequent); 1 more
- OGDH: Oxoglutaric aciduria (ORPHA:31, very frequent)
- OGT: intellectual developmental disorder, X-linked 106 (OMIM:300997, 2/2)
- OPA1: mitochondrial DNA depletion syndrome 14 (OMIM:621481, 2/2); Autosomal dominant optic atrophy, classic form (ORPHA:98673, very rare)
- OPHN1: X-linked intellectual disability-cerebellar hypoplasia syndrome (ORPHA:137831, very frequent); intellectual developmental disorder, X-linked, syndromic, Billuart type (OMIM:300486, 15/15)
- OPLAH: 5-oxoprolinase deficiency (ORPHA:33572, frequent)
- ORAI1: combined immunodeficiency due to ORAI1 deficiency (OMIM:612782, 2/6)
- ORC1: Ear-patella-short stature syndrome (ORPHA:2554, occasional)
- ORC4: Ear-patella-short stature syndrome (ORPHA:2554, occasional)
- ORC6: Ear-patella-short stature syndrome (ORPHA:2554, occasional)
- OSGEP: Galloway-Mowat syndrome 3 (OMIM:617729, 2/2); Galloway-Mowat syndrome (ORPHA:2065, very frequent)
- OTC (ornithine transcarbamylase): ornithine carbamoyltransferase deficiency (OMIM:311250, 11/69)
- OTUD5: multiple congenital anomalies-neurodevelopmental syndrome, X-linked (OMIM:301056, 10/10)
- OTUD6B: intellectual developmental disorder with dysmorphic facies, seizures, and distal limb anomalies (OMIM:617452); Early-onset seizures-distal limb anomalies-facial dysmorphism-global developmental delay syndrome (ORPHA:505237, frequent)
- OTUD7A: neurodevelopmental disorder with hypotonia and seizures (OMIM:620790, 2/2)
- OTX2 (orthodenticle homeobox 2): Septo-optic dysplasia spectrum (ORPHA:3157, occasional); Leber congenital amaurosis (ORPHA:65, occasional); syndromic microphthalmia type 5 (OMIM:610125, 6/7)
- OXR1: isolated cerebellar hypoplasia/agenesis (OMIM:213000, 5/5)
- P3H1: osteogenesis imperfecta type 8 (OMIM:610915, 1/2)
- P4HB: Cole-Carpenter syndrome (ORPHA:2050, occasional)
- PACS1 (phosphofurin acidic cluster sorting protein 1): Schuurs-Hoeijmakers syndrome (ORPHA:329224, very frequent); Schuurs-Hoeijmakers syndrome (OMIM:615009)
- PACS2: Non-specific early-onset epileptic encephalopathy (ORPHA:442835, frequent); developmental and epileptic encephalopathy, 66 (OMIM:618067, 14/14)
- PAFAH1B1: lissencephaly due to LIS1 mutation (OMIM:607432); 17p13.3 microduplication syndrome (ORPHA:217385, very frequent)
- PAH: Maternal phenylketonuria syndrome (ORPHA:2209, frequent)
- PAK1: intellectual developmental disorder with macrocephaly, seizures, and speech delay (OMIM:618158)
- PAK2: Knobloch syndrome 2 (OMIM:618458, 1/2)
- PAK3: intellectual developmental disorder, X-linked 30 (OMIM:300558, 2/2)
- PALB2: Fanconi anemia (ORPHA:84, frequent)
- PAM16: autosomal recessive spondylometaphyseal dysplasia, Megarbane type (OMIM:613320)
- PAN2: developmental delay with variable cardiac and renal congenital anomalies and dysmorphic facies (OMIM:621384, 2/2)
- PANK2: pantothenate kinase-associated neurodegeneration (OMIM:234200, 5/34); Classic pantothenate kinase-associated neurodegeneration (ORPHA:216866, occasional)
- PARN: Hoyeraal-Hreidarsson syndrome (ORPHA:3322, very frequent); dyskeratosis congenita, autosomal recessive 6 (OMIM:616353, 4/4); Dyskeratosis congenita (ORPHA:1775, frequent)
- PARS2: Non-specific early-onset epileptic encephalopathy (ORPHA:442835, frequent); developmental and epileptic encephalopathy, 75 (OMIM:618437, 3/3)
- PAX1: otofaciocervical syndrome 2 (OMIM:615560, 3/4)
- PAX6: Aniridia-cerebellar ataxia-intellectual disability syndrome (ORPHA:1065, very frequent)
- PAX8: Thyroid hypoplasia (ORPHA:95720, frequent); Athyreosis (ORPHA:95713, frequent); Thyroid ectopia (ORPHA:95712, frequent)
- PBX1: congenital anomalies of kidney and urinary tract syndrome with or without hearing loss, abnormal ears, or developmental delay (OMIM:617641, 2/5)
- PC: pyruvate carboxylase deficiency disease (OMIM:266150, 17/17)
- PCCA: Propionic acidemia (ORPHA:35, frequent); propionic acidemia (OMIM:606054, 20/20)
- PCCB: Propionic acidemia (ORPHA:35, frequent); propionic acidemia (OMIM:606054, 20/20)
- PCDH12 (protocadherin 12): diencephalic-mesencephalic junction dysplasia syndrome 1 (OMIM:251280, 3/3)
- PCDH19: PCDH19 clustering epilepsy (ORPHA:714652, occasional); developmental and epileptic encephalopathy, 9 (OMIM:300088, frequent)
- PCGF2: turnpenny-fry syndrome (OMIM:618371)
- PCK1: phosphoenolpyruvate carboxykinase deficiency, cytosolic (OMIM:261680)
- PCLO: pontocerebellar hypoplasia type 3 (OMIM:608027, 4/4)
- PCNA: ataxia-telangiectasia-like disorder 2 (OMIM:615919, 4/4); PCNA-related progressive neurodegenerative photosensitivity syndrome (ORPHA:438134, very frequent)
- PCNT: microcephalic osteodysplastic primordial dwarfism type II (OMIM:210720); Microcephalic osteodysplastic primordial dwarfism type II (ORPHA:2637, occasional)
- PCYT1A: Leber congenital amaurosis (ORPHA:65, occasional)
- PDCD6IP: microcephaly 29, primary, autosomal recessive (OMIM:620047, 2/2); Autosomal recessive primary microcephaly (ORPHA:2512, very frequent)
- PDE2A: intellectual developmental disorder with paroxysmal dyskinesia or seizures (OMIM:619150, 5/5)
- PDE4D: acrodysostosis 2 with or without hormone resistance (OMIM:614613)
- PDE6D: Joubert syndrome 22 (OMIM:615665); Orofaciodigital syndrome type 6 (ORPHA:2754, frequent); Isolated Joubert syndrome (ORPHA:475, very frequent)
- PDGFB: basal ganglia calcification, idiopathic, 1 (OMIM:213600, 2/8)
- PDGFRB (platelet derived growth factor receptor beta): basal ganglia calcification, idiopathic, 1 (OMIM:213600, 2/8); acroosteolysis-keloid-like lesions-premature aging syndrome (OMIM:601812, 1/4)
- PDHA1: pyruvate dehydrogenase E1-alpha deficiency (OMIM:312170, 11/11)
- PDHB: pyruvate dehydrogenase E1-beta deficiency (OMIM:614111)
- PDHX: pyruvate dehydrogenase E3-binding protein deficiency (OMIM:245349); Pyruvate dehydrogenase E3-binding protein deficiency (ORPHA:255182, occasional)
- PDP1: pyruvate dehydrogenase phosphatase deficiency (OMIM:608782, 2/2)
- PDPN: 1p36 deletion syndrome (ORPHA:1606, very frequent)
- PDX1: Isolated permanent neonatal diabetes mellitus (ORPHA:99885, frequent)
- PDZD8: intellectual developmental disorder with autism and dysmorphic facies (OMIM:620021, 4/4)
- PEPD: prolidase deficiency (OMIM:170100)
- PEX1: Infantile Refsum disease (ORPHA:772, very frequent); peroxisome biogenesis disorder 1A (Zellweger) (OMIM:214100, 4/4); peroxisome biogenesis disorder 1B (OMIM:601539, 20/20)
- PEX10: Infantile Refsum disease (ORPHA:772, very frequent); Autosomal recessive ataxia due to PEX10 deficiency (ORPHA:247815); peroxisome biogenesis disorder 6B (OMIM:614871)
- PEX11B: Infantile Refsum disease (ORPHA:772, very frequent)
- PEX12 (peroxisomal biogenesis factor 12): Infantile Refsum disease (ORPHA:772, very frequent); peroxisome biogenesis disorder type 3B (OMIM:266510, 1/1)
- PEX13 (peroxisomal biogenesis factor 13): Infantile Refsum disease (ORPHA:772, very frequent); peroxisome biogenesis disorder 11A (Zellweger) (OMIM:614883)
- PEX14: Infantile Refsum disease (ORPHA:772, very frequent)
- PEX16: Infantile Refsum disease (ORPHA:772, very frequent); peroxisome biogenesis disorder 8B (OMIM:614877)
- PEX19: Infantile Refsum disease (ORPHA:772, very frequent); peroxisome biogenesis disorder 12A (Zellweger) (OMIM:614886, 1/1)
- PEX2: Infantile Refsum disease (ORPHA:772, very frequent); peroxisome biogenesis disorder 5A (Zellweger) (OMIM:614866); peroxisome biogenesis disorder 5B (OMIM:614867, 1/1)
- PEX26: Infantile Refsum disease (ORPHA:772, very frequent); peroxisome biogenesis disorder 7B (OMIM:614873)
- PEX3: Infantile Refsum disease (ORPHA:772, very frequent); peroxisome biogenesis disorder 10B (OMIM:617370, 1/1)
- PEX5: Infantile Refsum disease (ORPHA:772, very frequent); rhizomelic chondrodysplasia punctata type 5 (OMIM:616716, 4/4)
- PEX6 (peroxisomal biogenesis factor 6): Infantile Refsum disease (ORPHA:772, very frequent); peroxisome biogenesis disorder 4B (OMIM:614863)
- PGAP1: Autosomal recessive spastic paraplegia type 67 (ORPHA:401820, frequent); intellectual disability, autosomal recessive 42 (OMIM:615802, 8/8)
- PGAP2: hyperphosphatasia with impaired intellectual development syndrome 3 (OMIM:614207); Hyperphosphatasia-intellectual disability syndrome (ORPHA:247262, very frequent)
- PGAP3: Hyperphosphatasia-intellectual disability syndrome (ORPHA:247262, very frequent); hyperphosphatasia with impaired intellectual development syndrome 4 (OMIM:615716, 5/5)
- PGK1: Glycogen storage disease due to phosphoglycerate kinase 1 deficiency (ORPHA:713, frequent)
- PGM1: PGM1-congenital disorder of glycosylation (OMIM:614921, 1/11)
- PGM2L1: neurodevelopmental disorder with hypotonia, dysmorphic facies, and skin abnormalities (OMIM:620191, 4/4)
- PGM3: immunodeficiency 23 (OMIM:615816, 6/7)
- PHC1: Autosomal recessive primary microcephaly (ORPHA:2512, very frequent)
- PHF21A (PHD finger protein 21A): intellectual developmental disorder with behavioral abnormalities and craniofacial dysmorphism with or without seizures (OMIM:618725, 7/7); Potocki-Shaffer syndrome (ORPHA:52022, very frequent)
- PHIP (PHIP subunit of CUL4-Ring ligase complex): PHIP-related behavioral problems-intellectual disability-obesity-dysmorphic features syndrome (OMIM:617991, 3/3)
- PHKA2: Glycogen storage disease due to liver phosphorylase kinase deficiency (ORPHA:264580, occasional)
- PHKG2: Glycogen storage disease due to liver phosphorylase kinase deficiency (ORPHA:264580, occasional)
- PI4K2A: neurodevelopmental disorder with hyperkinetic movements, seizures, and structural brain abnormalities (OMIM:620732, 4/4)
- PI4KA: Bilateral perisylvian polymicrogyria (ORPHA:98889, frequent); Gastrointestinal Defects and Immunodeficiency Syndrome 2 (OMIM:619708, 6/6)
- PIBF1: Joubert syndrome 33 (OMIM:617767, 5/5); Isolated Joubert syndrome (ORPHA:475, very frequent)
- PIDD1: intellectual developmental disorder, autosomal recessive 75, with neuropsychiatric features and variant lissencephaly (OMIM:619827, 6/12)
- PIEZO1: lymphatic malformation 6 (OMIM:616843)
- PIEZO2: Gordon syndrome (OMIM:114300, very rare); Marden-Walker syndrome (ORPHA:2461, very frequent); arthrogryposis, distal, with impaired proprioception and touch (OMIM:617146, 3/9)
- PIGA: multiple congenital anomalies-hypotonia-seizures syndrome 2 (OMIM:300868, 16/16); NEURODEVELOPMENTAL DISORDER WITH EPILEPSY AND HEMOCHROMATOSIS (OMIM:301072, 6/6)
- PIGB: developmental and epileptic encephalopathy, 80 (OMIM:618580, 12/12)
- PIGC: glycosylphosphatidylinositol biosynthesis defect 16 (OMIM:617816, 3/3)
- PIGF: onychodystrophy, osteodystrophy, impaired intellectual development, and seizures syndrome (OMIM:619356, 2/2)
- PIGG: intellectual disability, autosomal recessive 53 (OMIM:616917, 5/5); Wolf-Hirschhorn syndrome (ORPHA:280, very frequent)
- PIGH: glycosylphosphatidylinositol biosynthesis defect 17 (OMIM:618010, very rare)
- PIGK: neurodevelopmental disorder with hypotonia and cerebellar atrophy, with or without seizures (OMIM:618879, 12/12)
- PIGL: CHIME syndrome (OMIM:280000, 1/2); Hyperphosphatasia-intellectual disability syndrome (ORPHA:247262, very frequent)
- PIGN: Multiple congenital anomalies-hypotonia-seizures syndrome (ORPHA:280633, very frequent); multiple congenital anomalies-hypotonia-seizures syndrome 1 (OMIM:614080)
- PIGO (phosphatidylinositol glycan anchor biosynthesis class O): hyperphosphatasia with impaired intellectual development syndrome 2 (OMIM:614749, 3/3); Hyperphosphatasia-intellectual disability syndrome (ORPHA:247262, very frequent)
- PIGP: Early infantile developmental and epileptic encephalopathy (ORPHA:1934, very frequent); developmental and epileptic encephalopathy, 55 (OMIM:617599)
- PIGQ: Early infantile developmental and epileptic encephalopathy (ORPHA:1934, very frequent)
- PIGS (phosphatidylinositol glycan anchor biosynthesis class S): glycosylphosphatidylinositol biosynthesis defect 18 (OMIM:618143, 4/4)
- PIGT (phosphatidylinositol glycan anchor biosynthesis class T): multiple congenital anomalies-hypotonia-seizures syndrome 3 (OMIM:615398)
- PIGV: hyperphosphatasia with impaired intellectual development syndrome 1 (OMIM:239300, 7/7); Hyperphosphatasia-intellectual disability syndrome (ORPHA:247262, very frequent)
- PIGW: hyperphosphatasia with intellectual disability syndrome 5 (OMIM:616025); Hyperphosphatasia-intellectual disability syndrome (ORPHA:247262, very frequent)
- PIGY: hyperphosphatasia with impaired intellectual development syndrome 6 (OMIM:616809, 2/2); Hyperphosphatasia-intellectual disability syndrome (ORPHA:247262, very frequent)
- PIK3C2A: oculocerebrodental syndrome (OMIM:618440, 2/2)
- PIK3CA: Hemimegalencephaly (ORPHA:99802, frequent); Megalencephaly-capillary malformation-polymicrogyria syndrome (ORPHA:60040, frequent); megalencephaly-capillary malformation-polymicrogyria syndrome (OMIM:602501)
- PIK3CD: Roifman-Chitayat Syndrome (OMIM:613328); Combined immunodeficiency with facio-oculo-skeletal anomalies (ORPHA:221139, frequent); Activated PI3K-delta syndrome 1 (ORPHA:693661, occasional)
- PIK3R1: Activated PI3K-delta syndrome 2 (ORPHA:693681, frequent)
- PIK3R2 (phosphoinositide-3-kinase regulatory subunit 2): megalencephaly-polymicrogyria-polydactyly-hydrocephalus syndrome 1 (OMIM:603387)
- PISD: Liberfarb syndrome (OMIM:618889)
- PITRM1: spinocerebellar ataxia, autosomal recessive 30 (OMIM:619405, 8/8)
- PLA2G6: PLA2G6-related neurodegeneration, adult-onset (ORPHA:199351, occasional); neurodegeneration with brain iron accumulation 2A (OMIM:256600)
- PLAA: PLAA-associated neurodevelopmental disorder (ORPHA:521426, frequent); neurodevelopmental disorder with progressive microcephaly, spasticity, and brain anomalies (OMIM:617527, 14/14)
- PLAAT3: lipodystrophy, familial partial, type 9 (OMIM:620683, 3/7)
- PLAG1: Silver-Russell syndrome due to a point mutation (ORPHA:397590, occasional)
- PLCB4: Auriculocondylar syndrome (ORPHA:137888, occasional)
- PLCH1: holoprosencephaly 14 (OMIM:619895, 1/4)
- PLEC (plectin): Plectin-related limb-girdle muscular dystrophy R17 (ORPHA:254361, occasional)
- PLEKHG2: leukodystrophy and acquired microcephaly with or without dystonia; (OMIM:616763, 5/5)
- PLK4: microcephaly and chorioretinopathy 2 (OMIM:616171)
- PLOD3: bone fragility with contractures, arterial rupture, and deafness (OMIM:612394, 1/1)
- PLP1: Pelizaeus-Merzbacher disease, classic form (ORPHA:280219, very frequent); Pelizaeus-Merzbacher spectrum disorder (OMIM:312080, 9/9)
- PLPBP: epilepsy, early-onset, vitamin B6-dependent (OMIM:617290, 7/7)
- PLXNA1: Dworschak-Punetha neurodevelopmental syndrome (OMIM:619955, 6/7)
- PMM2 (phosphomannomutase 2): PMM2-congenital disorder of glycosylation (OMIM:212065, 21/23); PMM2-CDG (ORPHA:79318, frequent)
- PMP22: Charcot-Marie-Tooth disease type 1E (ORPHA:90658, occasional)
- PMPCA: autosomal recessive spinocerebellar ataxia 2 (OMIM:213200); Autosomal recessive cerebelloparenchymal disorder type 3 (ORPHA:1170, very frequent)
- PMPCB: multiple mitochondrial dysfunctions syndrome 6 (OMIM:617954, 5/5)
- PNKP: microcephaly, seizures, and developmental delay (OMIM:613402, 13/13); Early infantile developmental and epileptic encephalopathy (ORPHA:1934, very frequent)
- PNP: Purine nucleoside phosphorylase deficiency (ORPHA:760, occasional)
- PNPO: Pyridoxamine-5-phosphate deficiency-developmental and epileptic encephalopathy (ORPHA:79096, frequent); pyridoxal phosphate-responsive seizures (OMIM:610090)
- POC1A: short stature-onychodysplasia-facial dysmorphism-hypotrichosis syndrome (OMIM:614813, 2/5)
- POGZ: intellectual disability-microcephaly-strabismus-behavioral abnormalities syndrome (OMIM:616364, 87/88); White-Sutton syndrome (ORPHA:468678, very frequent)
- POLA1: X-linked reticulate pigmentary disorder (OMIM:301220, 2/14); X-linked intellectual disability, van Esch type (OMIM:301030, 9/9)
- POLD3: immunodeficiency 122 (OMIM:620869, 2/2)
- POLG: Alpers-Huttenlocher syndrome (ORPHA:726, frequent); mitochondrial DNA depletion syndrome 4a (OMIM:203700); mitochondrial DNA depletion syndrome 4b (OMIM:613662, occasional)
- POLG2: progressive external ophthalmoplegia with mitochondrial DNA deletions, autosomal dominant 4 (OMIM:610131, occasional)
- POLR1A (RNA polymerase I subunit A): leukodystrophy, hypomyelinating, 27 (OMIM:620675, 4/4); acrofacial dysostosis Cincinnati type (OMIM:616462, 8/14)
- POLR1B: Treacher-Collins syndrome (ORPHA:861, occasional)
- POLR1C: leukodystrophy, hypomyelinating, 11 (OMIM:616494, 7/8); Treacher-Collins syndrome (ORPHA:861, occasional)
- POLR1D: Treacher-Collins syndrome (ORPHA:861, occasional)
- POLR3A: Wiedemann-Rautenstrauch syndrome (OMIM:264090); leukodystrophy, hypomyelinating, 7, with or without oligodontia and/or hypogonadotropic hypogonadism (OMIM:607694, 7/19); Wiedemann-Rautenstrauch syndrome (ORPHA:3455, frequent); 1 more
- POLR3B: leukodystrophy, hypomyelinating, 8, with or without oligodontia and/or hypogonadotropic hypogonadism (OMIM:614381, 4/4); leukodystrophy, hypomyelinating, 7, with or without oligodontia and/or hypogonadotropic hypogonadism (OMIM:607694, 7/19); Charcot-Marie-Tooth disease, demyelinating, IIA 1I (OMIM:619742, 5/6)
- POLRMT: combined oxidative phosphorylation deficiency 55 (OMIM:619743, 3/8)
- POMGNT1: Congenital muscular dystrophy with cerebellar involvement (ORPHA:370959, frequent); muscular dystrophy-dystroglycanopathy (congenital with brain and eye anomalies), type A3 (OMIM:253280, 2/2); Walker-Warburg syndrome (ORPHA:899, very frequent)
- POMGNT2: muscular dystrophy-dystroglycanopathy type C8 (OMIM:618135, 1/3); Walker-Warburg syndrome (ORPHA:899, very frequent); muscular dystrophy-dystroglycanopathy (congenital with brain and eye anomalies), type a, 8 (OMIM:614830)
- POMK: muscular dystrophy-dystroglycanopathy (congenital with brain and eye anomalies), type a, 12 (OMIM:615249); Congenital muscular dystrophy with cerebellar involvement (ORPHA:370959, frequent); Walker-Warburg syndrome (ORPHA:899, very frequent)
- POMT1: Congenital muscular dystrophy with intellectual disability (ORPHA:370968, frequent); Congenital muscular dystrophy with cerebellar involvement (ORPHA:370959, frequent); muscular dystrophy-dystroglycanopathy (congenital with brain and eye anomalies), type A1 (OMIM:236670, 1/1); 2 more
- POMT2: Congenital muscular dystrophy with intellectual disability (ORPHA:370968, frequent); Congenital muscular dystrophy with cerebellar involvement (ORPHA:370959, frequent); POMT2-related limb-girdle muscular dystrophy R14 (ORPHA:206559, occasional); 2 more
- POU3F3 (POU class 3 homeobox 3): snijders blok-fisher syndrome (OMIM:618604, 19/19)
- POU3F4: Xq21 microdeletion syndrome (ORPHA:1435, frequent)
- POU4F1: Non-progressive cerebellar ataxia with intellectual disability (ORPHA:314647, very frequent); ataxia, intention tremor, and hypotonia syndrome, childhood-onset (OMIM:619352, 4/4)
- PPFIA3: PPFIA3-related neurodevelopmental disorder (OMIM:621122, 7/7)
- PPFIBP1: neurodevelopmental disorder with seizures, microcephaly, and brain abnormalities (OMIM:620024, 15/16)
- PPIB: Autosomal dominant optic atrophy, classic form (ORPHA:98673, very rare)
- PPM1B (protein phosphatase, Mg2+/Mn2+ dependent 1B): 2p21 microdeletion syndrome (ORPHA:163693, very frequent)
- PPM1D: intellectual developmental disorder with gastrointestinal difficulties and high pain threshold (OMIM:617450)
- PPOX: variegate porphyria, childhood-onset (OMIM:620483, 1/1)
- PPP1CB: Noonan syndrome-like disorder with loose anagen hair 2 (OMIM:617506, 18/18)
- PPP1R12A (protein phosphatase 1 regulatory subunit 12A): genitourinary and/or brain malformation syndrome (OMIM:618820, 7/12)
- PPP1R15B: Primary microcephaly-mild intellectual disability-young-onset diabetes syndrome (ORPHA:391408, frequent)
- PPP1R21: neurodevelopmental disorder with hypotonia, facial dysmorphism, and brain abnormalities (OMIM:619383, 3/3)
- PPP2CA: Houge-Janssens syndrome 3 (OMIM:618354, 16/16)
- PPP2R1A: Houge-Janssens syndrome 2 (OMIM:616362, 5/5); Houge-Janssens syndrome type 2 (ORPHA:457284, frequent)
- PPP2R5D: Houge-Janssens syndrome 1 (OMIM:616355, 3/4); Houge-Janssens syndrome type 1 (ORPHA:457279, very frequent)
- PPP3CA: Non-specific early-onset epileptic encephalopathy (ORPHA:442835, frequent); arthrogryposis, cleft palate, craniosynostosis, and impaired intellectual development (OMIM:618265, 2/2); developmental and epileptic encephalopathy 91 (OMIM:617711)
- PPT1: neuronal ceroid lipofuscinosis 1 (OMIM:256730)
- PQBP1: Renpenning syndrome (OMIM:309500, 52/55); X-linked intellectual disability, Sutherland-Haan type (ORPHA:93950, frequent); X-linked intellectual disability, Porteous type (ORPHA:93945, very frequent); 1 more
- PRDM13: pontocerebellar hypoplasia, IIA 17 (OMIM:619909, 4/4); cerebellar dysfunction, impaired intellectual development, and hypogonadotropic hypogonadism (OMIM:619761, 3/3)
- PRDM16: 1p36 deletion syndrome (ORPHA:1606, very frequent)
- PRDX1: methylmalonic aciduria and homocystinuria type cblC (OMIM:277400)
- PREPL: 2p21 microdeletion syndrome (ORPHA:163693, very frequent)
- PRF1: familial hemophagocytic lymphohistiocytosis 2 (OMIM:603553)
- PRKAR1B: Marbach-Schaaf neurodevelopmental syndrome (OMIM:619680, 6/6)
- PRKCZ: 1p36 deletion syndrome (ORPHA:1606, very frequent)
- PRKD1: congenital heart defects and ectodermal dysplasia (OMIM:617364)
- PRMT7: Short stature-brachydactyly-obesity-global developmental delay syndrome (ORPHA:464288, very frequent); short stature-brachydactyly-obesity-global developmental delay syndrome (OMIM:617157, 6/6)
- PROC: thrombophilia due to protein C deficiency, autosomal recessive (OMIM:612304)
- PRODH: hyperprolinemia type 1 (OMIM:239500, 14/23)
- PROKR2: Septo-optic dysplasia spectrum (ORPHA:3157, occasional); Pituitary stalk interruption syndrome (ORPHA:95496, occasional)
- PRORP: combined oxidative phosphorylation deficiency 54 (OMIM:619737, 4/8)
- PRPH2: Leber congenital amaurosis (ORPHA:65, occasional)
- PRPS1: Severe phosphoribosylpyrophosphate synthetase superactivity (ORPHA:411543, very rare); Arts syndrome (OMIM:301835); phosphoribosylpyrophosphate synthetase superactivity (OMIM:300661, 2/2)
- PRR12 (proline rich 12): neuroocular syndrome 1 (OMIM:619539, 6/8)
- PRUNE1: PRUNE1-related neurological syndrome (ORPHA:544469, very frequent)
- PSAP: Infantile Krabbe disease (ORPHA:206436, occasional); metachromatic leukodystrophy due to saposin B deficiency (OMIM:249900, 1/1)
- PSAT1 (phosphoserine aminotransferase 1): PSAT deficiency (OMIM:610992, 20/20)
- PSKH1: cholestasis, progressive familial intrahepatic, 13 (OMIM:620962, 3/3)
- PSMB1: neurodevelopmental disorder with microcephaly, hypotonia, and absent language (OMIM:620038, 2/2)
- PSMD12 (proteasome 26S subunit, non-ATPase 12): Stankiewicz-Isidor syndrome (OMIM:617516, 7/7)
- PSPH: 3-phosphoserine phosphatase deficiency, infantile/juvenile form (ORPHA:79350, frequent); PSPH deficiency (OMIM:614023, 1/1)
- PTBP1: STAD syndrome (OMIM:621495, 12/12)
- PTCH1: holoprosencephaly 7 (OMIM:610828, 7/12); Monosomy 9q22.3 syndrome (ORPHA:77301, very frequent)
- PTDSS1: Lenz-Majewski hyperostotic dysplasia (ORPHA:2658, very frequent)
- PTEN: macrocephaly-autism syndrome (OMIM:605309, 2/3); Cowden syndrome (ORPHA:201, frequent); Cowden syndrome 1 (OMIM:158350)
- PTPN11: Noonan syndrome with multiple lentigines (ORPHA:500, occasional)
- PTRH2 (peptidyl-tRNA hydrolase 2): neurologic, endocrine, and pancreatic disease, multisystem, infantile-onset 1 (OMIM:616263, 2/2); Infantile multisystem neurologic-endocrine-pancreatic disease (ORPHA:456312, very frequent)
- PTRHD1: neurodevelopmental disorder with early-onset parkinsonism and behavioral abnormalities (OMIM:620747, 4/4)
- PTS: 6-pyruvoyl-tetrahydropterin synthase deficiency (ORPHA:13, occasional); BH4-deficient hyperphenylalaninemia A (OMIM:261640, 11/12)
- PUF60 (poly(U) binding splicing factor 60): 8q24.3 microdeletion syndrome (OMIM:615583, 7/7); 8q24.3 microdeletion syndrome (ORPHA:508488, very frequent)
- PUM1: neurodevelopmental disorder with motor abnormalities, seizures, and facial dysmorphism (OMIM:620719, 5/5)
- PURA: PURA-related severe neonatal hypotonia-seizures-encephalopathy syndrome due to a point mutation (ORPHA:438216, very frequent); PURA-related severe neonatal hypotonia-seizures-encephalopathy syndrome due to a point mutation (OMIM:616158, 11/11)
- PUS3: severe growth deficiency-strabismus-extensive dermal melanocytosis-intellectual disability syndrome (OMIM:617051, 3/3); Severe growth deficiency-strabismus-extensive dermal melanocytosis-intellectual disability syndrome (ORPHA:488627, very frequent)
- PUS7: intellectual developmental disorder with abnormal behavior, microcephaly, and short stature (OMIM:618342, 3/3)
- PWAR1: Prader-Willi syndrome (OMIM:176270, very frequent)
- PWRN1: Prader-Willi syndrome (OMIM:176270, very frequent)
- PYCR1: autosomal recessive cutis laxa type 2B (OMIM:612940, 5/5); Geroderma osteodysplastica (ORPHA:2078, occasional)
- PYCR2: leukodystrophy, hypomyelinating, 10 (OMIM:616420, 4/4); Autosomal recessive primary microcephaly (ORPHA:2512, very frequent)
- QDPR: Dihydropteridine reductase deficiency (ORPHA:226, very frequent); dihydropteridine reductase deficiency (OMIM:261630, 20/20)
- RAB11B: neurodevelopmental disorder with ataxic gait, absent speech, and decreased cortical white matter (OMIM:617807, 5/5)
- RAB18: Warburg micro syndrome 3 (OMIM:614222, 12/12); Micro syndrome (ORPHA:2510, very frequent)
- RAB39B: early-onset parkinsonism-intellectual disability syndrome (OMIM:311510); intellectual developmental disorder, X-linked 72 (OMIM:300271)
- RAB3GAP1: Martsolf Syndrome 2 (OMIM:619420, 2/2); Micro syndrome (ORPHA:2510, very frequent)
- RAB3GAP2: Martsolf syndrome 1 (OMIM:212720, 3/3); Warburg micro syndrome 2 (OMIM:614225, 1/1); Autosomal recessive spastic paraplegia type 69 (ORPHA:401830, frequent); 1 more
- RAC1 (Rac family small GTPase 1): Microcephaly-corpus callosum and cerebellar vermis hypoplasia-facial dysmorphism-intellectual disability syndrome (ORPHA:500159, very frequent)
- RAC3: neurodevelopmental disorder with structural brain anomalies and dysmorphic facies (OMIM:618577, 6/6)
- RAD21: Cornelia de Lange syndrome 4 (OMIM:614701, 5/5)
- RAD51: Fanconi anemia (ORPHA:84, frequent)
- RAD51C: Fanconi anemia (ORPHA:84, frequent)
- RAF1: Noonan syndrome 5 (OMIM:611553); Noonan syndrome with multiple lentigines (ORPHA:500, occasional)
- RAI1: PMP22-RAI1 contiguous gene duplication syndrome (ORPHA:477817, very frequent); Potocki-Lupski syndrome (OMIM:610883); Smith-Magenis syndrome (ORPHA:819, very frequent); 2 more
- RALA: Hiatt-Neu-Cooper neurodevelopmental syndrome (OMIM:619311, 11/11)
- RAP1B: thrombocytopenia 11 with multiple congenital anomalies and dysmorphic facies (OMIM:620654, 2/2)
- RAP1GDS1: Alfadhel syndrome (OMIM:620655, 5/5)
- RARS1: leukodystrophy, hypomyelinating, 9 (OMIM:616140, 4/4); RARS-related autosomal recessive hypomyelinating leukodystrophy (ORPHA:438114, frequent)
- RBBP8: Jawad syndrome (OMIM:251255)
- RBM10: TARP syndrome (OMIM:311900); TARP syndrome (ORPHA:2886, frequent)
- RBM8A (RNA binding motif protein 8A): thrombocytopenia-absent radius syndrome (OMIM:274000, occasional)
- RBSN: congenital myelofibrosis with anemia, neutropenia, developmental delay, and ocular abnormalities (OMIM:620939, 3/3); Kariminejad neurodevelopmental syndrome (OMIM:620937, 3/3)
- RD3: Leber congenital amaurosis (ORPHA:65, occasional)
- RDH11 (retinol dehydrogenase 11): retinitis pigmentosa-juvenile cataract-short stature-intellectual disability syndrome (OMIM:616108, 3/3); Retinitis pigmentosa-juvenile cataract-short stature-intellectual disability syndrome (ORPHA:436245, very frequent)
